Organism: Bos taurus
Source: Gene Ontology annotations
Aspect: biological process
Evidence codes: IEA electronic annotation; ISS sequence or structural similarity

Genes annotated directly (3):
- FOXF1 (forkhead box F1): involved in, IEA
- HPGD (15-hydroxyprostaglandin dehydrogenase): involved in, ISS
- STRA6 (signaling receptor and transporter of retinol STRA6): involved in, IEA

GO term: ductus arteriosus closure
The morphogenesis process in which the ductus arteriosus changes to no longer permit blood flow after birth. The ductus arteriosus is the shunt between the aorta and the pulmonary artery which allows blood to bypass the fetus' lungs.
Identifier: GO:0097070
Parent terms: is a artery morphogenesis
